lymph gland crystal cell differentiation (GO:0035170)
Drosophila melanogaster, FlyEnrichr library GO Biological Process GeneRIF

Set type: genes linked to the term through PubMed papers that mention both

Genes (12):
srp, Larp7, hh, asrij, Antp, yki, N, sd, heix, lz, Arf1, Rabex-5
